Organism: Homo sapiens
Source: Harmonizome dataset DISEASES Text-mining Gene-Disease Association Evidence Scores 2025
Set type: disease
Association: gene-disease associations from automated text-mining of biomedical literature
Measurement: association by text-mining

Genes (376):
MFSD6, CD4, CD8A, ACE2, IFNG, AMHR2, IFNA1, TNF, IL6, IL2, STAT2, TMPRSS2, IL10, IFNAR1, CRP, IFNB1, TLR3, TLR7, CD46, CD19, IL4, IL1B, IFNAR2, ERVW-1, IRF9,
IFIH1, STAT1, FURIN, CD27, ALB, SLAMF1, IFNA2, IRF7, IL17A, TLR9, IRF3, HLA-DPB1, MOG, TLR4, HLA-B, ITIH4, IL1A, TNFRSF25, CXCL10, HLA-DQA1, CXCL8, HLA-DRB1, ERV3-1, IL5, ERVFRD-1,
ACE, HLA-A, NECTIN4, CSF2, FCGR3A, SH2D3A, TLR8, MX1, IFNL1, EIF2AK2, CCR5, FCGR3B, MYBPH, IL13, INS, TLR2, MBP, ISG15, TNFRSF10A, TYK2, CD80, CCL2, GPT, CD38, IL7,
CCR7, IFNA17, MYOM2, MAVS, IFNA13, IFNA4, IL18, CD40LG, IFNA21, CD28, PF4, IFNA5, CD209, OAS1, IFNA10, IFNA6, IFNA8, HLA-DQB1, APOBEC3G, IFNA16, IFNA7, IFNA14, IL12RB1, IFI44L, HLA-DPA1,
GAD2, UNC93B1, NCAM1, CD69, CCL3, CD86, CD40, MYD88, JAK1, ANO3, FCGRT, SLC4A1, PRF1, HLA-C, IL15, OTOF, PXDNL, PXDN, CSF3, FOXP3, PRTN3, TBK1, SH2D3C, TNFSF13B, USP18,
TGFB1, IFIT1, CCL5, OCA2, ADAR, C3, PFAS, ITGAX, IL10RB, CTLA4, ENPEP, OAS2, TPO, NFKB1, TG, FUT2, IL12RB2, RSAD2, DHX58, RNASEL, TLR5, IL2RA, IL22, IFNGR2, PTPRC,
CXCR5, IRF1, CCL4, CXCR3, LAMP1, AMH, GZMB, SCN1A, IFNE, FIMP1, GJB2, CTSL, APOBEC3F, CNTNAP2, DOCK8, F2, STAT3, IFNK, LTF, F3, MUC1, SELL, IFNLR1, SLC26A5, BCR,
PF4V1, CLEC7A, IL7R, MAPK8IP2, CR2, ADA, INSM2, RAG1, LGI1, ERCC6, CXCL9, NLRP3, PPP1CA, SDC1, PRL, TRAF3, NOD2, C4A, BSG, ICAM1, HLA-DRB5, NTN5, MBL2, PRSS57, APOBEC3C,
AGT, CD274, PTPRN, TOR1A, CXCR4, TICAM1, APOBEC3H, MPO, PNMA2, ITGAM, REN, IL9, TRIM5, POMC, PVR, IFNL2, RCVRN, GYPC, HLA-DQA2, ACKR1, TLR1, DPP10, OAS3, SCN2A, IFI27,
GAPDH, GP2, IL10RA, NECTIN1, CD68, ICOS, IFNGR1, LALBA, EFNB3, EFNB2, HSPA4, SPATC1, IKBKE, IRAK4, CD1C, TNFRSF13C, LTA, SIGLEC1, B3GAT1, GTPBP1, NELFCD, IL4R, DDB1, LST1, TRIM21,
HP, IL1R1, DPP4, CKB, AIRE, ACTB, CKM, CLEC4M, CKMT2, CKMT1B, BST2, JUN, CX3CR1, DPP6, HSP90AB1, TBX21, TNFRSF13B, JAGN1, CD55, HSP90AA1, CREM, PRSS1, CD276, CFP, MTOR,
CD52, ITGAE, BTK, APOBEC3D, B2M, FCGR2A, CTRL, CTRB2, LOC102723407, VPS4A, FASLG, SLC5A5, CTRB1, SLC30A10, GJB6, THPO, FAM3B, TP53, CCR6, MX2, CD81, CD5, AKT1, IFNL3, PIGR,
ENTHD1, RRM1, ATP12A, IL33, BCL2, GNLY, IFI44, ATP4A, MVP, IL2RG, TNFRSF9, CATSPER1, TGM2, SLC30A8, TNFRSF17, CD34, PRDM1, GPT2, OSTF1, ST7, PTGS2, IFIT2, CUL4A, SPINK1, CCR2,
TRIM22, IL17F, GNRH1, GOLPH3, APOBEC4, CASP1, MTHFR, CD83, CTSB, THBD, HMGB1, CTSS, C4B, TRAT1, MOGS, AICDA, CD44, LIM2, PDCD1, JAK2, TTR, CCRL2, IL3RA, AMY1B, IFIT3,
CYBC1, FAS, GUSB, IKZF1, CXCL1, MRC1, SSB, AAK1, RARB, NCR1, HSPD1, ACKR2, JAK3, IL6R, CD1D, CGAS, RAG2, CFTR, LRBA, FCGR1A, ICAM3, SOCS1, NFKBIA, CLEC4E, CXCL12,
SHBG

Gene set: Mumps
A viral infectious disease that results_in inflammation located_in salivary gland, has_material_basis_in Mumps virus, which is transmitted_by droplet spread of saliva or mucus from the mouth, nose, or throat of an infected person, or transmitted_by contaminated fomites. The infection has_symptom fever, has_symptom headache, has_symptom muscle aches, has_symptom tiredness, has_symptom loss of appetite, has_symptom swollen and tender salivary glands under the ears or jaw on one or both sides of the face. (Human Disease Ontology, DOID_10264)
